GO Biological Process Annotations 2023
Organism: Homo sapiens
Source: Harmonizome
curated annotations of genes with biological processes

IL40, FCGR2B, GPR183 (mature B cell differentiation; The process in which transitional stage B cells acquire the specialized features of mature B cells in the spleen. (Gene Ontology, GO_0002335))
ADCY8, AGER, MLXIPL, NKX6-1, PDX1 (hexose mediated signaling; A series of molecular signals mediated by the detection of hexose. (Gene Ontology, GO_0009757))
NMB (sensory perception of itch)
ABCD3, HACL1 (phytanic acid metabolic process)
ADAM15, DEFB104A, MAP4K1, SPHK2 (response to phorbol 13-acetate 12-myristate)
AIRE, HLA-G (peripheral tolerance induction)
GSN, PIAS4, SFRP4 (positive regulation of keratinocyte apoptotic process; Any process that activates or increases the frequency, rate or extent of keratinocyte apoptotic process. (Gene Ontology, GO_1902174))
RPE65 (zeaxanthin biosynthetic process)
GBA3 (beta-glucoside catabolic process)
DPEP1, DPEP2 (leukotriene D4 catabolic process)
ADA, MAPDA, TADA2A (inosine biosynthetic process; The chemical reactions and pathways resulting in the formation of inosine, hypoxanthine riboside, a nucleoside found free but not in combination in nucleic acids except in the anticodons of some tRNAs. (Gene Ontology, GO_0046103))
BANF1, PNKP, TINF2, XRCC1 (negative regulation of protein ADP-ribosylation; Any process that decreases the frequency, rate or extent of protein ADP-ribosylation. Protein ADP-ribosylation is the transfer, from NAD, of ADP-ribose to protein amino acids. (Gene Ontology, GO_0010836))
MESP1 (sinus venosus morphogenesis; The process in which the sinus venosus is generated and organized. The sinus venosus is a heart chamber attached to the atrium on the venous side of the embryonic heart. (Gene Ontology, GO_0003236))
SYCP2, SYCP2L (mitotic G1 phase)
DSPP, MAP1B, TUBB2A (odontoblast differentiation; The process in which a relatively unspecialized cell of neural crest origin acquires the specialized features of an odontoblast, a cell on the outer surface of the dental pulp whose biological function is the creation of dentin. (Gene Ontology, GO_0071895))
GPLD1 (response to triglyceride; Any process that results in a change in state or activity of a cell or an organism (in terms of movement, secretion, enzyme production, gene expression, etc.) as a result of a triglyceride stimulus. (Gene Ontology, GO_0034014))
BMP5, BMP7, DLL4, FLRT3, NOTCH1, TBX20 (pericardium morphogenesis; The process in which the anatomical structure of the pericardium is generated and organized. (Gene Ontology, GO_0003344))
KCNMA1 (smooth muscle contraction involved in micturition; The process leading to shortening and/or development of tension in the urinary bladder smooth muscle tissue involved in the expulsion urine from the body. (Gene Ontology, GO_0060083))
DRD1, DRD2, LHX6, SOX1 (interneuron migration)
ACVR1 (endocardial cell fate commitment; The commitment of a cell to an endocardial cell fate and its capacity to differentiate into an endocardial cell. An endocardial cell is a specialized endothelial cell that makes up the endocardium portion of the heart. (Gene Ontology, GO_0060957))
SLC11A1 (nitrite transport; The directed movement of nitrite into, out of or within a cell, or between cells, by means of some agent such as a transporter or pore. (Gene Ontology, GO_0015707))
BCKDK (negative regulation of amine metabolic process; Any process that stops, prevents, or reduces the frequency, rate or extent of the chemical reactions and pathways involving amines. (Gene Ontology, GO_0033239))
DCTPP1 (dCTP metabolic process)
GATA6, MESP1, MYOCD, NOTCH1, VEGFA (cardiac vascular smooth muscle cell differentiation; The process in which a relatively unspecialized cell acquires specialized features of a cardiac vascular smooth muscle cell. A cardiac vascular smooth muscle cell covers the heart vasculature and lacks transverse striations in its constituent fibers. (Gene Ontology, GO_0060947))
ENAM (ameloblast differentiation)
EDDM3A (sperm displacement; The physical displacement of sperm stored from previous mating encounters. (Gene Ontology, GO_0007321))
ALKBH1, ALKBH3, ALKBH5, FTO, JMJD6 (oxidative RNA demethylation; The removal of the methyl group from one or more nucleotides within an RNA molecule involving oxidation (i.e. electron loss) of one or more atoms. (Gene Ontology, GO_0035513))
CNTNAP1, SCN1B (neuronal action potential propagation; A neurological process that causes the sequential depolarization of a neuron's cell membrane along an axon. (Gene Ontology, GO_0019227))
HOXA1, OPN4 (optokinetic behavior; The behavior of an organism pertaining to movement of the eyes and of objects in the visual field, as in nystagmus. (Gene Ontology, GO_0007634))
CCL21, CCL25, CXCL12, ENC1, PLCB1, PTGER4 (negative regulation of cellular extravasation; Any process that stops, prevents, or reduces the frequency, rate, or extent of cellular extravasation. (Gene Ontology, GO_0002692))
